GO term: transcription by RNA polymerase II
Species: Xenopus laevis
Database: Gene Ontology annotations
Description: The synthesis of RNA from a DNA template by RNA polymerase II (RNAP II), originating at an RNA polymerase II promoter. Includes transcription of messenger RNA (mRNA) and certain small nuclear RNAs (snRNAs).
Identifier: GO:0006366
Synonyms: transcription from Pol II promoter; transcription from RNA polymerase II promoter
Parent terms: is a DNA-templated transcription
Child terms with annotated genes: RNA polymerase II promoter clearance (7); transcription initiation at RNA polymerase II promoter (35); transcription elongation by RNA polymerase II (29); termination of RNA polymerase II transcription (1); mRNA transcription by RNA polymerase II (1); snRNA transcription by RNA polymerase II (1)
Aspect: biological process
Evidence codes: IEA electronic annotation; IMP mutant phenotype; ISS sequence or structural similarity; NAS non-traceable author statement

Genes annotated directly (4):
- tbp.L (TATA-box binding protein L homeolog): acts upstream of or within, NAS PMID:1641350; IMP PMID:17703192; ISS
- tbpl1.L (TATA-box binding protein like 1 L homeolog): acts upstream of or within, IMP PMID:17703192
- tbpl2.L (TATA-box binding protein like 2 L homeolog): acts upstream of or within, IMP PMID:17703192
- gtf2f2.S (general transcription factor IIF subunit 2 S homeolog): acts upstream of or within, IEA; ISS

Genes annotated directly: acts upstream of or within, ISS (5):
ddx21.L, ddx21.S, gtf2b.L, lhx1.L, rbmx.S

Genes annotated directly: acts upstream of or within, IEA (31):
gtf2h4.S taf3.S nfil3.S snapc5.L prdm4.L gtf2ird1.S ell.S rpap1.S gtf2i.S taf4.S ell3.S prdm4.S polr2a.S supt3h.L rpap1.L taf1.L ell.L ell3.L polr2a.L med16.L eloa.L gtf2ird1.L snapc5.S nfil3.L polr2j.L
taf4.L med16.S gtf2f2.L taf4b.S eloa.S taf13.S

Further genes annotated to more specific terms (62):
- ints8.S (integrator complex subunit 8 S homeolog)
- gtf2a1.L (general transcription factor IIA 1 L homeolog)
- eaf1.L (ELL associated factor 1 L homeolog)
- ctr9.S (CTR9 homolog, Paf1/RNA polymerase II complex component S homeolog)
- taf2.L (TATA-box binding protein associated factor 2 L homeolog)
- tcea1.S (transcription elongation factor A (SII), 1 S homeolog)
- tcea2.S (transcription elongation factor A2 S homeolog)
- taf11.S (TATA-box binding protein associated factor 11 S homeolog)
- taf6.L (TATA-box binding protein associated factor 6 L homeolog)
- cdc73.L (cell division cycle 73 L homeolog)
- eny2.S (enhancer of yellow 2 homolog S homeolog)
- gtf2f1.L (general transcription factor IIF subunit 1 L homeolog)
- skic8.L (SKI8 subunit of superkiller complex L homeolog)
- gtf2a1l.L (general transcription factor IIA 1-like L homeolog)
- gtf2h5.L (general transcription factor IIH subunit 5 L homeolog)
- gtf2a2.S (general transcription factor IIA 2 S homeolog)
- gtf2e2.L (general transcription factor IIE subunit 2 L homeolog)
- ints6l.L (integrator complex subunit 6 like L homeolog)
- wdr82.S (WD repeat domain 82 S homeolog)
- tcea1.L (transcription elongation factor A (SII), 1 L homeolog)
- ints9.S (integrator complex subunit 9 S homeolog)
- supt4h1.L (SPT4 homolog, DSIF elongation factor subunit L homeolog)
- pcf11.S (PCF11, cleavage and polyadenylation factor subunit S homeolog)
- taf2.S (TATA-box binding protein associated factor 2 S homeolog)
- ints6.S (integrator complex subunit 6 S homeolog)
- gtf2a2.L (general transcription factor IIA 2 L homeolog)
- cdk7.L (cyclin-dependent kinase 7 L homeolog)
- leo1.L (LEO1 homolog, Paf1/RNA polymerase II complex component L homeolog)
- tcea3.S (transcription elongation factor A (SII), 3 S homeolog)
- wdr82.L (WD repeat domain 82 L homeolog)
- cdc73.S (cell division cycle 73 S homeolog)
- elob.L (elongin B L homeolog)
- ppp1r10.S (protein phosphatase 1 regulatory subunit 10 S homeolog)
- eaf1.S (ELL associated factor 1 S homeolog)
- ints4.L (integrator complex subunit 4 L homeolog)
- ints6.L (integrator complex subunit 6 L homeolog)
- taf6l.S (TATA-box binding protein associated factor 6 like S homeolog)
- kat7.L (lysine acetyltransferase 7 L homeolog)
- ercc3.L (excision repair cross-complementation group 3 L homeolog)
- ints13.S (integrator complex subunit 13 S homeolog)
- znf143.S (zinc finger protein 143 S homeolog)
- rprd1b.S (regulation of nuclear pre-mRNA domain containing 1B S homeolog)
- gtf2a1.S (general transcription factor IIA 1 S homeolog)
- tet3.L (tet methylcytosine dioxygenase 3 L homeolog)
- tox4.S (TOX high mobility group box family member 4 S homeolog)
- gtf2e1.L (general transcription factor IIE subunit 1 L homeolog)
- rprd1b.L (regulation of nuclear pre-mRNA domain containing 1B L homeolog)
- leo1.S (LEO1 homolog, Paf1/RNA polymerase II complex component S homeolog)
- ell2.S (elongation factor, RNA polymerase II 2 S homeolog)
- vps72.L (vacuolar protein sorting 72 homolog L homeolog)
- ints12.S (integrator complex subunit 12 S homeolog)
- gtf2e1.2.L (general transcription factor IIE, polypeptide 1, alpha 56kDa, gene 2 L homeolog)
- eaf2.L (ELL associated factor 2 L homeolog)
- tet3.S (tet methylcytosine dioxygenase 3 S homeolog)
- paf1.L (PAF1 homolog, Paf1/RNA polymerase II complex component L homeolog)
- taf7L.L (TATA-box binding protein associated factor 7 like L homeolog)
- eaf2.S (ELL associated factor 2 S homeolog)
- tox4.L (TOX high mobility group box family member 4 L homeolog)
- supt6h.L (SPT6 homolog, histone chaperone L homeolog)
- eny2.L (enhancer of yellow 2 homolog L homeolog)
- ell2.L (elongation factor, RNA polymerase II 2 L homeolog)
- ints12.L (integrator complex subunit 12 L homeolog)
